Gene list: rap
Organism: Homo sapiens
Source: Harmonizome dataset GeneRIF Biological Term Annotations
Set type: biological term
Association: gene-biological term associations from literature-supported statements describing functions of genes
Measurement: association by literature curation

Genes (31):
- APP (amyloid beta precursor protein)
- BRD4 (bromodomain containing 4)
- CDKN1A (cyclin dependent kinase inhibitor 1A)
- CEBPA (CCAAT enhancer binding protein alpha)
- F8 (coagulation factor VIII)
- LDLR (low density lipoprotein receptor)
- LPL (lipoprotein lipase)
- LRPAP1 (LDL receptor related protein associated protein 1)
- MAPK14 (mitogen-activated protein kinase 14)
- MAPK3 (mitogen-activated protein kinase 3)
- PLCG1 (phospholipase C gamma 1)
- PRKG1 (protein kinase cGMP-dependent 1)
- PTGER4 (prostaglandin E receptor 4)
- PTK2 (protein tyrosine kinase 2)
- PTK2B (protein tyrosine kinase 2 beta)
- RAP1A (RAP1A, member of RAS oncogene family)
- RAP1GAP (RAP1 GTPase activating protein)
- RAP1GDS1 (Rap1 GTPase-GDP dissociation stimulator 1)
- RAP2A (RAP2A, member of RAS oncogene family)
- RAP2B (RAP2B, member of RAS oncogene family)
- RAP2C (RAP2C, member of RAS oncogene family)
- RAPGEF2 (Rap guanine nucleotide exchange factor 2)
- RAPGEF3 (Rap guanine nucleotide exchange factor 3)
- RAPGEF4 (Rap guanine nucleotide exchange factor 4)
- RASA3 (RAS p21 protein activator 3)
- RASSF5 (Ras association domain family member 5)
- SGSM1 (small G protein signaling modulator 1)
- SGSM2 (small G protein signaling modulator 2)
- SGSM3 (small G protein signaling modulator 3)
- SIPA1 (signal-induced proliferation-associated 1)
- SYNGAP1 (synaptic Ras GTPase activating protein 1)
